Organism: Mus musculus (genes given as human orthologs)
Source: Harmonizome dataset Allen Brain Atlas Adult Mouse Brain Tissue Gene Expression Profiles
Set type: tissue
Association: gene-tissue associations by differential expression of gene across tissues
Measurement: gene expression by in situ hybridization

High expression (1132):
ACOT4, TMEM52, S100G, ZNF407, ZBTB39, LRRC66, SHC4, OR13J1, FGF4, PBK, ETFBKMT, NECTIN1, MEI4, IL1RN, TRIM40, MAB21L3, RAB3D, OR10S1, INTS2, CNGA1, TRIM60, IL1A, OR1L6, LRR1, KRT6B,
SLC6A19, LIPT1, HTR7, RAB44, OR4D6, OR10A2, RNF133, OR52B2, MGME1, GRK4, OR1Q1, FPR2, RAPSN, LIN54, SLITRK4, TMEM181, HNF1A, C1orf52, STEAP3, SULT2B1, CHMP6, LRRC30, C1orf162, TRIM6, OR10C1,
TNNT2, ABCA12, GATA1, FAM91A1, IL20RB, TMPRSS15, GABRR1, DPP4, FAM229B, TCF15, CIMIP4, CIDEA, CYTIP, MS4A2, CHST9, RAB11A, GATC, SLC22A14, SIRPB1, ZNF286A, KIF20A, RHOF, TRAPPC3L, ATM, ALAS2,
OR1B1, PRIM1, ADAM33, MAP2K2, C4orf36, SPIC, GADD45G, ACOT1, FIGLA, VPS50, OR2V2, OR6B1, CLEC10A, CDH16, GNGT1, OSR2, ADAMTS7, CACNA1S, PROM1, LIPH, BRPF3, SERPINA5, MTR, ACVR2B, UQCRQ,
CNGB3, MMP21, ERICH6, LYZL1, TAF12, NEU4, HSPBAP1, SPATA22, FABP4, NDST4, PI4K2B, TAS2R31, DEPDC1B, LYPD5, CD70, PUS3, PCSK5, ACTL7A, FBXO4, TSHB, HAS2, REC114, NPHP1, ZNF558, LCN6,
NR2E1, RORC, CES5A, GOLGA4, OR8D4, FIRRM, KRTAP15-1, PLIN1, CHST6, NXPE4, TRIM45, CCDC122, SNAPC2, LYG2, SASH3, TGM6, MED22, CCDC57, DLX4, ACTL6A, FAM47A, LAS1L, GPR141, OXTR, YDJC,
DPEP2, OTX1, ACOT9, DOK7, METTL24, PLEK, ANGPTL4, OR7A17, CYP4F2, UBN1, PKP4, A3GALT2, CABP2, DOCK8, HOXA6, GP6, TMC2, LCN10, NEK8, SLC11A1, NHLRC2, MKRN2OS, EXOC3L4, IGFBP1, METTL5,
CNTLN, EHF, KCNK4, DNAJB9, SLC22A16, TEX35, GORAB, MEIOC, SNX18, CXorf65, NOTO, DCLRE1A, HNF4G, KIRREL2, SLC67A2, SSUH2, CPA5, TADA2A, PGLYRP3, SRD5A2, CSF2RA, CASP16P, NINJ2, ZNF595, UXT,
GPRC5A, COX15, COL4A4, H3C15, SLFN12L, NCAPG2, PIERCE1, NPC1L1, FLVCR1, NUP133, GRIA3, PTN, ZSCAN21, HK3, SLC16A8, ABT1, RASSF10, CHAC2, VCL, C1QTNF4, SLMAP, PTPRH, BLOC1S3, TAS2R10, RASL12,
VSTM2B, PNLIPRP1, ZFP62, GLTPD2, FGF16, FCN1, SNAPC5, ADCK1, ZNF469, OR52L1, ADAM20, SLC7A7, C11orf91, RALGPS1, ZP3, XKR4, LMLN, NASP, BPI, ROBO2, AP1M2, ABCC8, DNAJC5G, MYOT, AKAP14,
CDKN2A, SPMIP9, SLC16A5, AMBP, UBQLN3, HPSE, CACNA2D1, IFITM5, LBR, OR7C1, DDR2, PRP4K, ERI1, RAB23, PRDM1, SRD5A1, IL36B, WNT7B, TECRL, RHAG, CLEC12B, CYP27B1, ATXN3, HSF5, SAPCD2,
ZNF800, SIRT1, LLPH, CYCS, BPIFA2, LPAR6, PRMT6, WDR25, RPL7L1, SEC14L3, FZD10, KISS1, PRCP, EEF1AKMT2, INAVA, C5orf46, OPCML, MED9, H1-3, ARL13A, ZBED5, CCDC157, SIX5, ADRA1A, C9orf43,
SELENOV, B3GNT3, GZMA, NBEAL2, RBM22, GPR156, OR56A4, GTPBP2, ARSI, NDC80, SCGB1A1, OSMR, EFNA4, CDC42SE1, SLC17A5, NLRP9, ZFYVE21, CCDC185, HNRNPR, SAG, FOSL2, SLC12A1, METTL27, CENPE, OR6K2,
PRRT4, NDUFAF8, KRTCAP3, SEMA4B, EZH2, PDSS2, BPIFB4, KIAA0040, B3GAT1, DCX, OC90, TNFRSF8, TREM1, TLR2, BRINP2, LARP7, ZNF471, CEACAM19, TRIP6, PEMT, KRT36, LRP5, CR2, CCL5, EGLN3,
SLC2A8, NPHS1, SMIM20, DUSP23, ACYP1, UMOD, FTMT, PRR15L, KLHL31, PIERCE2, MARS2, USP12, MS4A13, CHRNA10, AURKC, GPR3, SULT6B1, CEP57L1, TIPE1, CCN3, INHBA, MAP4K1, CIAO2A, PSAPL1, BEND7,
ARF5, KDM4C, CHSY1, DNTT, MYO3A, TBC1D21, BCDIN3D, MCTP1, ZWILCH, CCNYL1, TMEM40, KLF11, MCL1, MYH3, C17orf67, CENPO, OR2T6, PNPLA1, SYNGAP1, BHMT2, LTBP1, CDH10, HIVEP3, STXBP2, PLAC8L1,
PNPLA5, GAL3ST2, MRPL41, ZBTB41, OR56A3, INTS10, DPY19L1, CDK18, NDNF, NOXA1, GARIN5B, RIMS4, KCNU1, CIB1, PCDHA9, GNG4, GLIPR2, MRPL38, GALNT7, GLOD5, SOX9, DUSP2, DDX3X, SPNS3, TIGD5,
HEXD, LAMA3, OVCH2, TOMM40, CACNA1D, NEIL1, STRA13, BPIFB6, RNF212, UGT2B17, RASA2, ERICH1, USP42, RNF169, TFPI2, C1QTNF7, TMEM231, SPRED3, GLYCTK, TDRD5, TAAR6, DHRS9, KCNB2, NTRK2, GK,
SMYD1, HES1, ACSS3, FAM120C, ATP23, MFSD2B, DUOX1, MGAT4C, PBX3, MED13L, MYCBP, GDF2, NEUROG2, GBP3, CERS3, CCDC154, BCL11A, CIMIP5, CFAP90, FCAMR, ZIC3, KNG1, PPIL4, PPFIBP1, ARRDC5,
BMP2K, SLC9A9, SCHIP1, NEIL2, CACFD1, DMAC1, C1orf146, NDST3, SLAIN2, SNX10, CRABP1, SNW1, AKAP7, CD300LD, PRDM4, CETN1, VAMP5, SLC51B, SNTG2, KIF26A, C20orf173, LRRTM4, ANKRD1, CHCHD5, CFAP77,
PUM1, CEP295, SENP1, SOX4, PM20D2, FOXA3, NIPAL2, AMPD1, ITGA1, EPPIN, FANCB, MDH1B, RFC2, LARGE2, GJB4, CFAP299, INS, GHDC, PTGER2, S100A8, OTOP1, SPMIP8, UBE2W, PLPP5, SLC35F2,
MTFP1, PTP4A1, GEMIN6, POLR1H, GSTM1, BBS1, TXNDC17, TCEANC, PRSS12, CCDC27, SIGLEC1, ENDOU, FAM174C, LRATD1, TRIP13, GXYLT2, NEUROG3, TNFSF15, RNF183, ACP7, SMIM8, KRT82, SEPHS1, TBPL1, TMEM69,
RINT1, MAS1, ARHGEF16, ACADM, TFAP2E, PLPPR5, CD40LG, SERPINB7, SLC9B1, TKTL1, LRIT1, MMP7, CDH1, SCGB3A2, IGSF1, DRD3, POLD3, PRPSAP1, BUB1B, PTPN21, MAGEB18, LGR6, KLK9, SLFNL1, TNFSF4,
RBPMS, RTN4, VWDE, RNASEL, CSGALNACT1, BRK1, NMB, BACH2, AFG2A, C3orf18, BOLA1, LIG4, ABCG8, IKZF4, INCA1, DNAL1, LCN8, ADGRB1, ARL14, KIF2A, ASB10, YES1, ADAM21, SMARCAD1, DMRTA1,
CMTM2, NAV1, CRB1, ELP4, AP4E1, OR1L8, LGSN, SEMA3A, STXBP3, ACR, IPO13, CRY1, ZNF778, OIP5, C6orf163, RAC2, OR10V1, PIK3C2A, GDPD4, PCDHA3, KIF2B, HARS2, GEN1, DLGAP2, ENTPD8,
CDK13, USF3, SCYL3, MALL, TUBD1, SLC16A12, TPR, GAREM1, TBC1D30, TSTD2, CYP3A7, ZNF780B, TATDN3, ABCB4, PTBP2, FRMD6, KANK3, PEX26, ZNF43, BOLL, BTG2, OR4K5, CD3D, CALCRL, CD300LF,
TFF3, TOP2B, ANKEF1, TBC1D23, PTP4A3, CYP2C9, ZBTB34, ARHGAP45, NCCRP1, SLC43A3, KLRB1, PRSS45P, OOSP2, KCNH6, GKN1, TMEM217, BTRC, OTOS, SLC26A5, ASB12, QRICH2, PCDHA5, GADL1, SLC25A38, PDE6H,
DMRT1, LOC152586, ELF3, GNRH1, FBLN2, RASA1, MMP1, LYPLAL1, PPEF2, GRAMD2A, NHLRC3, YBX1, SHROOM4, LY6G5C, RNF7, UPF3B, CACNG8, PDE6B, SLC12A4, ADAD2, RB1CC1, DTYMK, DEDD, TADA3, TEX44,
CPSF4L, TSPAN7, OTOA, IL5, KRT1, SPAG11B, RBM45, HFM1, OXGR1, SETDB2, KLHL32, ZSCAN12, DGKZ, GNA14, SH3TC1, AADACL4, SNAI3, C11orf96, SFRP4, FBXO48, KCNK6, DPPA2, PSMA8, HDDC2, TP53I13,
TENM4, PCDHA10, PRSS16, CRMP1, ENDOG, TRPA1, SLCO4C1, PAX1, DUSP22, CHD9, ISM1, HEATR5B, RIPK2, CBL, TMEM107, NUP188, LOC102723899, GCNT1, ZNF496, NME6, ATP12A, ARHGEF28, GDF15, CAPG, BRAP,
MARVELD2, TRPM1, NLRP3, RRAGA, GRIA2, CCDC80, COG3, UPP2, PTPN2, SLC35D2, ITGB6, SYCE3, FLJ22184, RAD17, SMYD4, IRAG2, GKN2, ZDHHC11, KCTD13, TRMT1L, ADAM18, NMT1, HERC4, PCDHB5, AFF1,
ZNF14, OR4K1, STX2, PHF21A, MEIOB, GSDMA, POLR1F, TRMT13, GOLGA7B, UBR3, KCNV1, SYT17, DCLK1, FRY, DLL1, CDHR1, NEUROD4, ZEB2, MBOAT1, ZFP2, TUT4, LRP2, TLR1, SORCS2, CRLS1,
XCR1, CTNND2, FAM163B, TMEM54, GIPC2, TDRD6, EMP1, OCEL1, POLR2F, DKK1, CCDC88A, PLAU, SIRT4, NEDD1, MRGPRX1, RAB32, CD2BP2, SHLD2, PPM1E, CEP89, PPARA, MAP3K10, HMCN1, QRFPR, MAP6D1,
RIPK1, ACP3, SLC60A1, TERB2, KBTBD12, PNP, EDN2, TAS2R13, SLC15A1, CDH17, RAB19, TSPEAR, MYO1G, LUC7L3, KCNIP3, PRPS1L1, IL40, GPRIN1, DNM1, SERPINB2, ETF1, CDON, ANKRD17, CCR10, DEUP1,
DUOXA2, ZNF668, TSPAN31, CAMK1, VGLL2, CSN3, PCDHGA11, MAGEB1, SI, TNFRSF18, NSUN4, TM7SF2, EOMES, KCNA7, VRK1, OR4K2, JPT1, SLC13A2, FITM1, CRPPA, KEL, LCN2, CCDC175, OR10Q1, ABCC12,
PIN1, INHBC, TBC1D14, CHAC1, AURKB, CCNA1, CYB561D1, SLC35F5, BRME1, GPR65, LDLRAD4, GPR132, PIK3AP1, NUDT7, ANKRD60, NFKBID, SV2B, LDHC, RBM11, SLC30A1, KANK1, DCLK2, USP51, CPA4, TRIM44,
HUS1B, COLEC10, TNKS2, PPP1R21, FER1L5, B3GNT8, PCDHB1, HILPDA, OTUB2, IQCE, TGFBR2, SIAH1, NUP155, ALDH9A1, VWA2, DCLRE1C, MXD1, PMS2, SLC2A10, GZMH, CD177, IL5RA, LEP, SELP, SCGB3A1,
SSPN, GBP5, CLEC7A, TAS1R2, THEMIS, CAMSAP2, CRTAC1, COQ8A, FCHO1, TTPAL, BTAF1, TSSK2, CHIT1, NEB, STX11, SERPINI1, GALNTL6, SSMEM1, MSRB3, BCL2A1, PLEKHA2, FBXO34, ZNF583, DSCAML1, OSBPL11,
SLF2, SNCA, KIF11, ADAM2, ZNF426, ZKSCAN5, PCNA, PSMC3, IQCK, MN1, OCIAD2, ATP2B4, PLA2G1B, BCORL1, CYP2C18, PRSS21, TMEM236, AQP7, SYNPR, CATSPERD, KCNK9, LCP2, WNT5B, NGF, DUSP6,
PTX4, GLMN, DCSTAMP, ASCC3, PGK2, UGT2A1, WDR38, TBC1D32, FGD1, ART1, CCDC73, NEMP2, C8G, TAFA4, ATP6V1G3, MATN2, PARP9, TNNC1, SUCLG2, C1QTNF3, NUBPL, TMOD4, NLRP6, SCAP, C1orf185,
SIPA1L1, KERA, TCP11L2, TAF6L, CAP1, LYZL4, CD22, KRT7, CPB2, TBX22, TMEM215, EFCAB6, ABR, PLCH1, CDIN1, CFL1, TNIK, NAT8B, REG1A, MCM7, KIF16B, FGFR4, KRT5, NTN3, FGF7,
IGSF21, CTSE, USP13, FAM171A1, FSCN3, CHST1, BAK1, C5orf34, PTGES, LY96, RAD51C, FAT3, C16orf96, FAM234B, ORC4, CHRNA2, UBQLN4, FMO2, CCDC9B, TNFRSF10A, PDE4DIP, SLC38A11, C8A, GGPS1, PTPN1,
VWC2L, PALM3, LMCD1, CDCA8, WNT7A, OR1I1, DYNLT2B, DCP1B, LOC100505767, CD36, TUBAL3, HEPACAM2, CARNMT1, PPP1R3B, HOMER2, AQR, TFEC, CCND2, SRR, RHOH, AMN1, HACE1, TNFSF8, RAP2A, KYAT1,
NAB1, ZBTB33, IDO2, IRF2BPL, CACNA1E, IL11RA, GINS3, RAB11FIP2, CHST14, ARL15, PEBP4, CNTROB, CD164L2, ITIH1, HAT1, GRB2, GATB, GNAI1, CXADR, CXXC1, TENT5D, PLEKHM3, MFGE8, STK40, MYORG,
INSC, GDPD5, WDR47, SIRPA, MAB21L4, ALKBH4, RPS6KA4, PRPF38A, MFAP5, PTPRJ, BLVRB, SLC6A14, GRAMD1B, EMID1, HCN3, IMP4, RANBP17, NID1, AGBL2, PACS1, SP8, RBM44, AMN, NAA25, CPNE8,
LOC730159, DDN, SH3BP2, BCL6, APH1B, FOS, SPATA25

Low expression (471):
ATP4A, CAVIN1, SPATA4, PPARG, RETSAT, MAFG, STAT1, LAMB2, KCNMB1, EFEMP2, GPR87, CREBRF, MYL2, SLC2A5, M6PR, PNPLA2, BMP15, KXD1, DYNLT5, PLAAT3, TAF13, ALDH1A1, ENTPD3, CCDC68, OASL,
CSTB, CLIC6, COMMD8, SCARF1, TEAD1, BLMH, LIPT2, ADAMTSL2, ERCC5, PGPEP1L, ENPP6, MSN, ITK, NKG7, NOP53, TMBIM4, SLC4A2, RBMS3, LTBP3, DIP2C, UBE2L6, TRIM28, MEGF11, CLCN5, PPARD,
RNF115, HPN, ELOVL1, SMG6, AMPD2, CCND3, PRICKLE3, OTX2, CUBN, LAMTOR2, SPTA1, MRPL47, DCN, TRMT112, IL33, GABPB2, NIM1K, KAT2B, POU2F1, TIMM17B, APCS, MRAP2, ZNF521, ECHS1, PYGM,
HSCB, ADPGK, MDK, NXN, SFXN4, NFKBIE, SAMD4A, SNX12, NKRF, ECI2, TNFSF14, C19orf81, MAB21L1, LRRCC1, FOXL1, HIGD1B, ORC3, PDIA4, RABEP2, TMEM43, POLD1, BPIFC, IFNG, TMEM208, AP5S1,
GRAP, GPR75, RXYLT1, C19orf44, ERAL1, MRPL22, TRAF7, PDK3, DSG3, ZNF35, CRYBB1, SMIM1, EPCIP, TMEM39A, SERPINI2, ATMIN, CDC25A, WASHC4, EBF1, EVA1B, SPATC1, NDST2, UBE2D2, TSC22D4, MFSD1,
G6PC3, PHAF1, LAT, NLRC3, RHOJ, ETNK2, UNC45B, HJV, BDKRB2, RASAL3, DRAM2, RBPMS2, SPR, TMC7, HCRTR1, CBR3, RHOD, ENKD1, PROX2, TAGLN2, BLOC1S1, UNCX, ELMOD3, FOXO4, ALKBH2,
SHARPIN, CGNL1, MAD2L1BP, PRODH2, GLB1, TAB1, CREBL2, CYP4F22, ANKRD55, IRAK3, TNNI1, IRX2, FCER2, HNF1B, PPIP5K2, SYAP1, CCR5, RIDA, AIFM2, AGPAT2, COLGALT1, AGMAT, ETFA, IMPG1, GALM,
ZZEF1, USPL1, HDHD3, ARHGEF40, UCP3, IRX1, NEXN, ADPRHL1, LETMD1, DENND4B, MTRR, GNB1L, BRD7, SEPTIN14, WWTR1, HSPB8, CD209, NR1I3, DENND2C, S1PR3, NFKB1, CA5B, GSS, SAMHD1, SGK2,
PRSS42P, NME4, TSLIG1, DHRS13, MITD1, BMP4, SNCG, DRAM1, MYOF, GAB1, OLIG3, MRPL10, ST8SIA4, LYZL6, GSDMD, BOC, CTNNA1, NSMAF, WFDC9, DNAJC3, HNF4A, PAM16, YIF1B, PPOX, CIAO1,
PCDHB16, EML3, HES3, RORA, IFNGR1, H2AZ2, SMO, ZFX, OLFML2B, GM2A, WASHC3, NRM, PYCR3, VPS18, CCR2, IL1R1, ALX1, NR1D1, ZNRF4, F8, ALDH18A1, FAM149A, SMAD5, ETS1, FAM76B,
TSPO2, FAN1, CCDC15, SPINK5, PGF, SLC29A1, GABRA6, ADAD1, ZDHHC20, CNTRL, ATG10, A1BG, ZC3H12C, DPEP3, MIF, HOXA9, MBNL1, TMED1, CCL19, FAM217A, KLHL36, TTLL9, AS3MT, ABRACL, RCAN3,
ANKIB1, NPBWR1, HOXC4, POLR2K, CA5A, EPHB4, HES7, FLNB, TNS1, SNX31, PCNX3, VSIG8, DUS2, COL14A1, NHLH2, PSTK, ME1, GRK1, MPP4, ACY1, BTD, FOLR1, GSTM4, LY6D, OR51D1,
IL20RA, ZNF142, TAT, NLRC4, PARN, FBN2, TYW2, CPT1A, DNASE1L1, EIF1B, MARCHF2, MRM1, GPATCH2, STARD10, ZC3H14, CCT8, YIF1A, SDK1, AGTR2, SLC1A6, FSHB, CFAP276, ANKS6, POU2AF1, NAT8,
CCDC70, ATP6V1G1, PNPLA7, HK2, HAX1, SUPT3H, ACTL9, LFNG, ESPNL, RHBDD1, BTLA, TRIM29, DNAJC1, GUCA2A, USP10, VSIG10L, CREB3L1, PDLIM2, CDX2, PLIN5, VKORC1L1, SINHCAF, C2CD2, GPX1, IL6ST,
ELOVL2, LRPPRC, SLC26A2, DBP, CFB, MAP3K8, COL15A1, MMP8, EPHA1, IFT46, ATG2A, SLC35G2, OR4D5, TMPRSS11E, CCL28, DGKQ, EFNA5, MRPS35, BTC, NAT9, CREB5, HTR4, CHST3, POLM, MYO1C,
PTPRCAP, GPR108, RUNX3, COL1A1, ZSWIM7, STOML3, SPINT4, NOTCH4, TMEM177, SERPINB12, ETFRF1, MORC3, LOX, CDYL, MOB2, TLX1, ADGRG3, GJD3, HMX3, COG5, HIGD1C, REC8, PGD, GRSF1, ADCY3,
SUN5, ANKRD27, FAM89B, OFD1, LGALS4, DNAH9, SZT2, DGKK, PIGP, SPAG4, AMIGO3, SCN9A, FOXB1, IL12RB1, SYT8, GBP4, SLC35H1, GALE, ABHD15, IL33R, PIWIL4, ASPG, GOSR1, HMX1, PRPS2,
NUP37, CYSLTR1, PTGR2, CPED1, PHKG1, MMGT1, ZIK1, VARS2, ARMC12, SLC5A9, TNS2, LDLR, CBFB, EDN1, WRAP73, MRPS10, SUOX, CPTP, NT5C1B, TTC21A, NCR1, PAXBP1, B3GALT5, EPHA8, QNG1,
HSPB7, ST6GALNAC1, WRN, RABL2A, TRABD, KLHL24, TEKT1, ADCY7, RAP2C, SPEM1, STARD9, SLC6A18, TAF1A, FBXW8, BBOF1, TCIM, COPRS, CCL24, COX18, ANKRD61, CC2D1B

Gene list: mantle zone of AOD
